Regulator: EIF5B (eukaryotic translation initiation factor 5B)
Species: Homo sapiens
Database: RegNetwork

Targets (2):
EIF1AX CBL
